Compound: PD170063
Species: Homo sapiens
Database: Probes & Drugs

Targets (5):
- BTK (Bruton tyrosine kinase): biochemical pActivity 6.73
- LCK (LCK proto-oncogene, Src family tyrosine kinase): biochemical pActivity 6.39
- ITK (IL2 inducible T cell kinase): covalent; biochemical pActivity 7.7; cellular pActivity 6.88
- EGFR (epidermal growth factor receptor): biochemical pActivity 5.35
- JAK3 (Janus kinase 3): biochemical pActivity 6.35
